Disease: achromatopsia 6
Species: Danio rerio
Database: Alliance of Genome Resources disease annotations
Description: A cone dystrophy that is characterized by reduced visual acuity, photoaversion, night blindness, and abnormal color vision and that has material basis in mutation in the gene encoding the gamma subunit of cone cGMP-phosphodiesterase (PDE6H) on chromosome 12p13.
Identifier: DOID:0081025
Synonyms: ACHM6; cone dystrophy with night blindness and supernormal rod responses, PDE6H-related; RCD3A; retinal cone dystrophy 3A
Parent terms: is a cone dystrophy; is a achromatopsia
Evidence codes: IEA electronic annotation

Associated genes (2):
- pde6ga (phosphodiesterase 6G, cGMP-specific, rod, gamma, paralog a): implicated via orthology, IEA based on PDE6H (Hsa)
- pde6ha (phosphodiesterase 6H, cGMP-specific, cone, gamma, paralog a): implicated via orthology, IEA based on PDE6H (Hsa)
